familial hyperlipidemia
Homo sapiens, Rat Genome Database disease ontology annotations

A lipid metabolism disease that is characterized by elevated levels of lipids in the blood.

Identifier: DOID:1168
Synonyms: familial hyperlipoproteinemia; hyperlipemia; hyperlipemias; hyperlipidaemia; hyperlipidemia; lipemia
Parent terms: is a lipid metabolism disorder; is a Dyslipidemias
Child terms with annotated genes: glycogen storage disease IX (4); familial chylomicronemia syndrome (5); hyperlipoproteinemia type V (1); familial combined hyperlipidemia (16); Hypercholesterolemia (233); Hypertriglyceridemia (104); Hepatic Lipase Deficiency (1); Hyperlipoproteinemias (88)
Evidence codes: EXP inferred from experiment; IAGP association of genotype and phenotype; IDA direct assay; IEA electronic annotation; IEP expression pattern; ISO sequence orthology

Genes annotated directly (110):
- PTF1A (pancreas associated transcription factor 1a): IAGP from ClinVar PMID:28492532
- YWHAE (tyrosine 3-monooxygenase/tryptophan 5-monooxygenase activation protein epsilon): IAGP from ClinVar PMID:25741868
- MT-TK (mitochondrially encoded tRNA lysine): IAGP from ClinVar PMID:12784281
- TFPI (tissue factor pathway inhibitor): IEP PMID:8914465
- SERPINC1 (serpin family C member 1): ISO PMID:17283885
- PRMT7 (protein arginine methyltransferase 7): IAGP from ClinVar; IAGP from ClinVar PMID:25741868; IAGP from ClinVar PMID:28492532
- PHIP (PHIP subunit of CUL4-Ring ligase complex): IAGP from ClinVar PMID:28492532
- LPL (lipoprotein lipase): EXP from CTD PMID:17658632; IAGP from ClinVar; IAGP PMID:9920508 | treatment, ISO PMID:29931882
- CPT2 (carnitine palmitoyltransferase 2): IAGP from ClinVar PMID:10090476
- MC4R (melanocortin 4 receptor): IAGP from ClinVar; IAGP from ClinVar PMID:10078568; IAGP from ClinVar PMID:14633862
- MYBPC3 (myosin binding protein C3): IAGP from ClinVar PMID:15519027
- IRS1 (insulin receptor substrate 1): EXP from CTD PMID:10591678
- SDCCAG8 (SHH signaling and ciliogenesis regulator SDCCAG8): IAGP from ClinVar PMID:25741868
- ADA (adenosine deaminase): treatment, ISO PMID:30679022
- PDX1 (pancreatic and duodenal homeobox 1): IAGP from ClinVar PMID:25741868
- CRB2 (crumbs cell polarity complex component 2): IAGP from ClinVar PMID:15851977
- LEPR (leptin receptor): EXP from CTD PMID:25222487
- KL (klotho): ISO PMID:10892340
- POMC (proopiomelanocortin): IAGP from ClinVar; IAGP from ClinVar PMID:25741868; IAGP from ClinVar PMID:28492532
- GNAS (GNAS complex locus): IAGP from ClinVar; IAGP from ClinVar PMID:11784876; IAGP from ClinVar PMID:25741868
- HSD11B1 (hydroxysteroid 11-beta dehydrogenase 1): ISO PMID:14697232
- LMF1 (lipase maturation factor 1): IAGP from ClinVar; IAGP from ClinVar PMID:25741868; IAGP from ClinVar PMID:28492532
- MKS1 (MKS transition zone complex subunit 1): IAGP from ClinVar PMID:24608809; IAGP from ClinVar PMID:25741868; IAGP from ClinVar PMID:28492532
- SREBF1 (sterol regulatory element binding transcription factor 1): treatment, ISO PMID:29197188
- LIPC (lipase C, hepatic type): EXP from CTD PMID:1883393; IAGP from ClinVar; IAGP from ClinVar PMID:12777476; 2 more
- BCHE (butyrylcholinesterase): IEP PMID:15219807
- ADRB3 (adrenoceptor beta 3): EXP from CTD PMID:16027735
- ASXL2 (ASXL transcriptional regulator 2): IAGP from ClinVar PMID:27693232
- RBCK1 (RANBP2-type and C3HC4-type zinc finger containing 1): IAGP from ClinVar PMID:23104095
- PLAU (plasminogen activator, urokinase): ISO PMID:22119245
- APOE (apolipoprotein E): EXP from CTD PMID:11947894; IAGP from ClinVar; IAGP from ClinVar PMID:22949395; 3 more | treatment, ISO PMID:22762542
- WFS1 (wolframin ER transmembrane glycoprotein): IAGP from ClinVar PMID:11244483; IAGP from ClinVar PMID:16353398; IAGP from ClinVar PMID:17576681; 1 more
- PPARGC1B (PPARG coactivator 1 beta): EXP from CTD PMID:17932310
- OPA1 (OPA1 mitochondrial dynamin like GTPase): IAGP from ClinVar PMID:11440988
- SMARCD1 (SWI/SNF related BAF chromatin remodeling complex subunit D1): ISO PMID:24615205
- ALB (albumin): ISO PMID:6468510
- SLC20A2 (solute carrier family 20 member 2): IAGP from ClinVar PMID:25741868
- CRP (C-reactive protein): ISO PMID:24308182
- SLC5A2 (solute carrier family 5 member 2): IAGP from ClinVar PMID:14569097
- GCK (glucokinase): IAGP from ClinVar PMID:12442280; IAGP from ClinVar PMID:25741868
- ABCA1 (ATP binding cassette subfamily A member 1): IAGP from ClinVar PMID:10431237; IAGP from ClinVar PMID:11238261; IAGP from ClinVar PMID:25741868; 2 more | treatment, ISO PMID:23185768
- ADIPOQ (adiponectin, C1Q and collagen domain containing): treatment, ISO PMID:24308182
- MTHFR (methylenetetrahydrofolate reductase): IAGP from ClinVar PMID:25741868
- APC (APC regulator of Wnt signaling pathway): EXP from CTD PMID:17546600
- CETP (cholesteryl ester transfer protein): EXP from CTD PMID:10519734
- ALMS1 (ALMS1 centrosome and basal body associated protein): IAGP from ClinVar; IAGP from ClinVar PMID:22876109; IAGP from ClinVar PMID:25741868; 1 more
- AFG3L2 (AFG3 like matrix AAA peptidase subunit 2): IAGP from ClinVar PMID:20725928; IAGP from ClinVar PMID:28492532
- SDC1 (syndecan 1): ISO PMID:17403197
- MTTP (microsomal triglyceride transfer protein): IAGP from ClinVar; ISO PMID:12191589
- PAX4 (paired box 4): IAGP from ClinVar PMID:25741868
- LIG3 (DNA ligase 3): IAGP from ClinVar PMID:25741868
- GLIS3 (GLIS family zinc finger 3): IAGP from ClinVar PMID:28492532
- ANGPTL4 (angiopoietin like 4): ISO PMID:12401877; ISO PMID:15837923
- PPARA (peroxisome proliferator activated receptor alpha): EXP from CTD PMID:21640707
- CD40LG (CD40 ligand): IEP PMID:21485068
- SHC1 (SHC adaptor protein 1): ISO PMID:15044008
- APOC2 (apolipoprotein C2): susceptibility, IAGP PMID:1782747
- MMP9 (matrix metallopeptidase 9): IEP PMID:16490430
- CEL (carboxyl ester lipase): IAGP from ClinVar PMID:25741868
- NEIL1 (nei like DNA glycosylase 1): EXP from CTD PMID:21285402
- GFPT1 (glutamine--fructose-6-phosphate transaminase 1): ISO PMID:16555472
- BBS1 (Bardet-Biedl syndrome 1): IAGP from ClinVar PMID:15770229; IAGP from ClinVar PMID:25741868
- IRF9 (interferon regulatory factor 9): ISO PMID:32462510
- ALDH18A1 (aldehyde dehydrogenase 18 family member A1): IAGP from ClinVar PMID:21739576; IAGP from ClinVar PMID:25741868
- VPS13B (vacuolar protein sorting 13 homolog B): IAGP from ClinVar PMID:25741868; IAGP from ClinVar PMID:28492532
- ASIP (agouti signaling protein): ISO from CTD PMID:25620042
- GPIHBP1 (glycosylphosphatidylinositol anchored high density lipoprotein binding protein 1): IAGP from ClinVar PMID:21816778
- CEP290 (centrosomal protein 290): IAGP from ClinVar PMID:25741868; IAGP from ClinVar PMID:28492532
- PPARG (peroxisome proliferator activated receptor gamma): IAGP from ClinVar PMID:21479595
- CYP2E1 (cytochrome P450 family 2 subfamily E member 1): ISO PMID:23002367
- SOAT1 (sterol O-acyltransferase 1): ISO PMID:22022387
- TGFB1 (transforming growth factor beta 1): ISO PMID:19001732 | treatment, ISO PMID:16834981
- ABCB1 (ATP binding cassette subfamily B member 1): ISO from CTD PMID:24502637 | susceptibility, IAGP PMID:26922556
- MIR125A (microRNA 125a): ISO PMID:31988048
- ABCG8 (ATP binding cassette subfamily G member 8): IAGP from ClinVar | susceptibility, IAGP PMID:12671028
- CCL2 (C-C motif chemokine ligand 2): treatment, IDA PMID:19525846
- PCSK9 (proprotein convertase subtilisin/kexin type 9): IAGP from ClinVar PMID:17316651; IAGP from ClinVar PMID:18266662; IAGP from ClinVar PMID:25741868
- PPBP (pro-platelet basic protein): IEP PMID:35734636
- LEP (leptin): ISO PMID:17671736
- BBS4 (Bardet-Biedl syndrome 4): IAGP from ClinVar PMID:28492532
- IFT74 (intraflagellar transport 74): IAGP from ClinVar PMID:25741868; IAGP from ClinVar PMID:28492532
- KCNA1 (potassium voltage-gated channel subfamily A member 1): IAGP from ClinVar PMID:28492532
- LCAT (lecithin-cholesterol acyltransferase): ISO PMID:12935429
- BBS2 (Bardet-Biedl syndrome 2): IAGP from ClinVar PMID:11567139
- APOB (apolipoprotein B): EXP from CTD PMID:17658632; IAGP from ClinVar; IAGP from ClinVar PMID:10388479; 6 more | treatment, ISO PMID:15716585
- GCG (glucagon): EXP from CTD PMID:69995
- LDLR (low density lipoprotein receptor): EXP from CTD PMID:11947894; IAGP from ClinVar; IAGP from ClinVar PMID:10882754; 4 more
- NOS3 (nitric oxide synthase 3): EXP from CTD PMID:11457755; ISO PMID:17895290
- ITGAM (integrin subunit alpha M): IEP PMID:18788855 | exacerbates, IEP PMID:17869258
- IFT172 (intraflagellar transport 172): IAGP from ClinVar PMID:25741868; IAGP from ClinVar PMID:28492532
- GBA1 (glucosylceramidase beta 1): IAGP from ClinVar PMID:10079102
- RGN (regucalcin): ISO PMID:15375596
- CPA1 (carboxypeptidase A1): IAGP from ClinVar PMID:23955596
- SLC27A1 (solute carrier family 27 member 1): ISO PMID:15281014
- SERPINF2 (serpin family F member 2): ISO PMID:2313941
- LMX1B (LIM homeobox transcription factor 1 beta): EXP from CTD PMID:20199424
- F7 (coagulation factor VII): ISO PMID:11776312
- HNF1A (HNF1 homeobox A): IAGP from ClinVar PMID:10333057; IAGP from ClinVar PMID:11692182
- VLDLR (very low density lipoprotein receptor): ISO PMID:10985956
- APOC3 (apolipoprotein C3): treatment, ISO PMID:23542898
- FBN1 (fibrillin 1): IAGP from ClinVar PMID:19293843
- KSR2 (kinase suppressor of ras 2): IAGP from ClinVar PMID:24209692
- ADRB2 (adrenoceptor beta 2): EXP from CTD PMID:16027735
- GNB3 (G protein subunit beta 3): susceptibility, IAGP PMID:17161225
- KCNJ11 (potassium inwardly rectifying channel subfamily J member 11): IAGP from ClinVar PMID:15562009; IAGP from ClinVar PMID:25741868
- APOA1 (apolipoprotein A1): IAGP from ClinVar PMID:25741868
- ABCC8 (ATP binding cassette subfamily C member 8): IAGP from ClinVar PMID:16613899
- APOBEC1 (apolipoprotein B mRNA editing enzyme catalytic subunit 1): ISO PMID:11116209
- F3 (coagulation factor III, tissue factor): IEP PMID:8914465
- VCAM1 (vascular cell adhesion molecule 1): ISO PMID:18159007

Genes annotated directly: IAGP from ClinVar (5):
CAV1, CUL4B, ELOVL5, RFX6, SIM1

Further genes annotated to more specific terms (285):
MAX, PDLIM3, COL12A1, SLC39A13, ASH1L, CYP7A1, MIR223, POLE, THBD, PLEKHA3, USF1, ATP8A1, MYO1E, ACD, UGGT1, SOD3, INSIG1, TXNIP, STAT2, HP, SQLE, GPD1, IDUA, GFER, APOC1,
YARS2, NAPEPLD, NF1, DGKG, FNTA, PIK3C2G, MVD, CLCN1, RPS12, TLR4, ABCB4, HSPD1, LMNA, ACOT1, FASLG, GHR, RBP4, WRN, ITGB2, FLNA, RYR1, GJB2, CES1, PRDM16, SLC6A8,
LIPE, SREBF2, ACP1, PDE5A, MRTFB, TRPM1, PLCB4, PHKA2, ABCB11, MEFV, CARD11, PHKB, UNC13D, SCD, NLRP3, SCAF1, PLTP, OTOG, APOB3'MAR, EFCAB5, CHRNB2, LAMC1, PLEKHA5, ENG, ABCC6,
NPR2, DGKH, PLCG2, SMAD3, TLR2, G6PD, OCRL, LDLR-AS1, CCDC78, IL6ST, SELE, IFNA2, MLXIPL, CASP9, CREB3L3, IL1B, SOCS1, NCF1, INPP4B, ABCA5, HSPB1, LACTB, STAP1, KIF11, DGAT1,
PIP5K1B, RPGRIP1L, MT-CO1, PLIN1, APOA2, ALPL, SDHD, DGAT2, PALB2, ITIH4, PYCR1, MT-ND1, ADAMTS2, COL4A1, FBN2, ST6GALNAC1, PIK3CD, OPN1SW, NPC1L1, HNRNPU, MAN2B1, NOTCH1, MET, MSH6, COL2A1,
GPAM, EPHX2, AMPD1, FFAR1, INPP5F, EHMT1, SOD2, OXSM, LPA, HMGCS2, ETFB, TRIB1, KRAS, INSIG2, GCKR, AGPAT5, PLIN2, PIKFYVE, FH, CD36, HNF4A, XBP1, CYP4F12, PLA1A, NPY,
FANCG, LSS, PRKAR1A, SMARCA4, AKT1, OLR1, AHSG, PPP1R17, PON1, NR4A3, SCAP, ST6GALNAC5, APOA5, MLYCD, IARS2, APOH, COL3A1, CR2, PHKG2, PSMG2, AEBP1, MIB1, ATM, FASN, PAPPA,
HMBS, LIG4, SOCS3, FGF2, MBTPS2, ACADM, NR4A1, GK, MIF, NOTCH3, PKLR, LIPI, UNG, PPARGC1A, SMARCAL1, NBAS, AGK, DMD, CD40, MYLK, FBXW4, ADD1, TTN, VEGFA, CYP1B1,
MTOR, CSF1, CYP51A1, CASP3, FABP2, LOC106560211, NOX1, CHEK2, CYP1A1, ACACB, KCNQ1, UMOD, SCN4A, ANGPTL3, ICAM1, STK11, GPX3, SLC2A1, GSR, HBB, SPTLC2, AHR, AGMO, COL5A1, SPTY2D1,
POC1A, CFTR, HMGCR, PHKA1, TNFRSF13B, OPA3, EDN1, PON2, G6PC1, LTA, COL1A2, NTM, CTNNA1, HADHB, FPR1, ATP7B, SOAT2, SUCLA2, ITGA7, EARS2, ABCA8, ACACA, BTD, DOCK8, PIBF1,
SCARB1, RPS20, CPB2, LRP1B, SAMD8, NOD2, GPR55, RCHY1, CELA2A, MPO, SLC27A2, SERPINE1, CCKBR, ESCO2, TLK2, BPNT1, VWF, EXT2, HACL1, SLC2A10, APOA4, CTLA4, CTF1, GPR17, LDLRAP1,
RYR2, HAAO, ABCG5, MT-TI, ACAT2, NDUFB6, SCN5A, INS, LOC129929773, NHEJ1
